Set: fzd2
Species: Homo sapiens
Database: Harmonizome dataset GeneRIF Biological Term Annotations
Description: frizzled class receptor 2. This intronless gene is a member of the frizzled gene family. Members of this family encode seven-transmembrane domain proteins that are receptors for the wingless type MMTV integration site family of signaling proteins. This gene encodes a protein that is coupled to the beta-catenin canonical signaling pathway. Competition between the wingless-type MMTV integration site family, member 3A and wingless-type MMTV integration site family, member 5A gene products for binding of this protein is thought to regulate the beta-catenin-dependent and -independent pathways. [provided by RefSeq, Dec 2010] (NCBI Entrez Gene Database, 2535)
Set type: biological term
Association: gene-biological term associations from literature-supported statements describing functions of genes
Measurement: association by literature curation

Genes (2):
FZD2, ROR2
